# benzbromarone

Organism: Homo sapiens
Source: DSigDB
Evidence: ChEMBL activity

Targets (9):
- ABCC2 (ATP binding cassette subfamily C member 2)
- CYP1A2 (cytochrome P450 family 1 subfamily A member 2): AC50 12589.2 nM
- CYP2C9 (cytochrome P450 family 2 subfamily C member 9): AC50 7.94 nM; Potency 39.8 nM; Potency 7.9 nM
- HIF1A (hypoxia inducible factor 1 subunit alpha): Potency 3981.1 nM
- HPGD (15-hydroxyprostaglandin dehydrogenase): Potency 17782.8 nM
- HSD17B10 (hydroxysteroid 17-beta dehydrogenase 10): Potency 12589.3 nM
- NCOR2 (nuclear receptor corepressor 2): IC50 4811.0 nM
- POLB (DNA polymerase beta): Potency 50118.7 nM
- PPARG (peroxisome proliferator activated receptor gamma): IC50 4811.0 nM
